# HYDROCHLOROTHIAZIDE

Organism: Homo sapiens
Source: Probes & Drugs

Targets (21):
- 1272966: biochemical pActivity 7.5
- ACE (angiotensin I converting enzyme): modulator
- APEX1 (apurinic/apyrimidinic endodeoxyribonuclease 1): biochemical pActivity 4.4
- CA1 (carbonic anhydrase 1): biochemical pActivity 6.48
- CA12 (carbonic anhydrase 12): biochemical pActivity 6.45
- CA13 (carbonic anhydrase 13): biochemical pActivity 5.41
- CA14 (carbonic anhydrase 14): biochemical pActivity 5.39
- CA2 (carbonic anhydrase 2): biochemical pActivity 6.54
- CA4 (carbonic anhydrase 4): biochemical pActivity 6.37
- CA5A (carbonic anhydrase 5A): biochemical pActivity 5.37
- CA5B (carbonic anhydrase 5B): biochemical pActivity 6.22
- CA6 (carbonic anhydrase 6): biochemical pActivity 5.44
- CA7 (carbonic anhydrase 7): biochemical pActivity 5.3
- CA9 (carbonic anhydrase 9): biochemical pActivity 6.44
- HTR2B (5-hydroxytryptamine receptor 2B): biochemical pActivity 5.16
- KCNMA1 (potassium calcium-activated channel subfamily M alpha 1): inhibitor
- LMNA (lamin A/C): biochemical pActivity 8.35
- NAPEPLD (N-acyl phosphatidylethanolamine phospholipase D): binding agent; biochemical pActivity 5.62
- PMP22 (peripheral myelin protein 22): biochemical pActivity 4.02
- SLC12A3 (solute carrier family 12 member 3): inhibitor; drug target
- THRB (thyroid hormone receptor beta): biochemical pActivity 6.55
